Gene list: somatic stem cell population maintenance (GO:0035019)
Species: Drosophila melanogaster
Database: FlyEnrichr library GO Biological Process GeneRIF Predicted zscore
Set type: genes predicted for the term from their co-expression with genes already linked to it

Genes (24):
- Ada2b (transcriptional Adaptor 2b)
- ADD1 (ADD domain-containing protein 1)
- Arp2 (Actin-related protein 2)
- chif (chiffon)
- CycD (Cyclin D)
- dia (diaphanous)
- dlp (dally-like)
- hop (hopscotch)
- insc (inscuteable)
- kel (kelch)
- l(2)gl (lethal (2) giant larvae)
- Mad (Mothers against dpp)
- mys (myospheroid)
- piwi (P-element induced wimpy testis)
- Ptp61F (Protein tyrosine phosphatase 61F)
- Rac2 (Rac2)
- RecQ5 (RecQ5 helicase)
- Rok (Rho kinase)
- Sirt1 (Sirtuin 1)
- sl (small wing)
- SoYb (Sister of Yb)
- spn-E (spindle E)
- ssp2 (short spindle 2)
- Tak1 (TGF-beta activated kinase 1)
